# M2 macrophage, Lung, Lung Adenocarcinoma

Organism: Homo sapiens
Source: CellMarker 2.0
Tissue: Lung
Condition: Lung Adenocarcinoma

Marker genes (24):
- ARG1 (arginase 1): experiment (PMID 33144684)
- CCL13 (C-C motif chemokine ligand 13): experiment (PMID 35140113)
- CCL17 (C-C motif chemokine ligand 17): experiment (PMID 33144684)
- CCL18 (C-C motif chemokine ligand 18): experiment (PMID 33144684)
- CCL22 (C-C motif chemokine ligand 22): experiment (PMID 33144684)
- CCL4 (C-C motif chemokine ligand 4): experiment (PMID 33144684)
- CD163 (CD163 molecule): experiment (PMID 33144684)
- FN1 (fibronectin 1): experiment (PMID 33144684)
- IL10 (interleukin 10): experiment (PMID 33144684)
- IL4R (interleukin 4 receptor): experiment (PMID 33144684)
- IL7R (interleukin 7 receptor): experiment (PMID 33144684)
- IRF4 (interferon regulatory factor 4): experiment (PMID 33144684)
- MARCO (macrophage receptor with collagenous structure): experiment (PMID 33144684)
- MMP19 (matrix metallopeptidase 19): experiment (PMID 33144684)
- MMP7 (matrix metallopeptidase 7): experiment (PMID 33144684)
- MMP9 (matrix metallopeptidase 9): experiment (PMID 33144684)
- MRC1 (mannose receptor C-type 1): experiment (PMID 33144684)
- MSR1 (macrophage scavenger receptor 1): experiment (PMID 33144684)
- STAB1 (stabilin 1): experiment (PMID 33144684)
- TGFB1 (transforming growth factor beta 1): experiment (PMID 33144684)
- TGFB2 (transforming growth factor beta 2): experiment (PMID 33144684)
- TGFB3 (transforming growth factor beta 3): experiment (PMID 33144684)
- TGM2 (transglutaminase 2): experiment (PMID 33144684)
- VEGFA (vascular endothelial growth factor A): experiment (PMID 33144684)

Cell Ontology: CL:0000890
Papers: Single-cell RNA sequencing reveals heterogeneous tumor and immune cell populations in early-stage lung adenocarcinomas harboring EGFR mutations. Oncogene 2020 (PMID 33144684) | Single-cell transcriptome analysis revealed a suppressive tumor immune microenvironment in EGFR mutant lung adenocarcinoma. Journal for immunotherapy of cancer 2022 (PMID 35140113)
